positive regulation of chromosome separation
Schizosaccharomyces pombe, Gene Ontology annotations

Any process that activates or increases the frequency, rate or extent of chromosome separation.

Identifier: GO:1905820
Synonyms: up regulation of chromosome separation; up-regulation of chromosome separation; upregulation of chromosome separation
Parent terms: is a positive regulation of cell cycle process; is a regulation of chromosome separation
Regulates: positively regulates chromosome separation
Child terms with annotated genes: positive regulation of mitotic sister chromatid separation (20)
Aspect: biological process
Evidence codes: IEA electronic annotation

Genes annotated directly (1):
- cut23 (anaphase-promoting complex TPR lobe subcomplex subunit Apc8): involved in, IEA

Further genes annotated to more specific terms (19):
apc11, apc5, ark1, bub3, cdc2, cek1, cut9, dis2, dnt1, klp5, klp6, par1, par2, plo1, sds22, sds23, spc7, ubc11, ubc4
